Organism: Homo sapiens
Source: Probes & Drugs

Targets (12):
- ADRB1 (adrenoceptor beta 1): biochemical pActivity 4.85
- HTR1F (5-hydroxytryptamine receptor 1F): biochemical pActivity 7.21
- HTR1A (5-hydroxytryptamine receptor 1A): biochemical pActivity 7.56
- ADRA1B (adrenoceptor alpha 1B): biochemical pActivity 6.97
- HTR2B (5-hydroxytryptamine receptor 2B): biochemical pActivity 6.25
- HTR2C (5-hydroxytryptamine receptor 2C): biochemical pActivity 6.25
- HTR1D (5-hydroxytryptamine receptor 1D): biochemical pActivity 7.21
- ADRA1D (adrenoceptor alpha 1D): biochemical pActivity 6.97
- HTR2A (5-hydroxytryptamine receptor 2A): biochemical pActivity 6.25
- ADRA1A (adrenoceptor alpha 1A): biochemical pActivity 6.97
- ADRB2 (adrenoceptor beta 2): biochemical pActivity 4.54
- HTR1B (5-hydroxytryptamine receptor 1B): biochemical pActivity 7.35

Compound: PD229169
